HAND1 (heart and neural crest derivatives expressed 1)
Homo sapiens, ChEA3, ARCHS4 co-expression library

Content: the 300 genes whose expression follows the factor's most closely across public RNA-seq samples

Co-expressed genes (300):
CTSV, DOK4, MSX2, BAMBI, SP6, ERVV-1, HAND2, LRRN4, APLNR, ERVV-2, PHOX2A, PRRT4, PGF, SLC6A2, PRR9, TBX3, RGS5, SLCO2A1, MYCN, GATA2, VTCN1, MPZL1, UNC5B, IGDCC3, PKP2,
KANK4, PRTG, GABRP, MDK, NTS, ANKS1A, SLC39A2, UNC5C, WNT6, INSM2, NPBWR1, ATP6V1C2, TLX2, HOXB6, KRT16P1, IGF2BP1, QPRT, PITX2, SMAD6, ART5, FREM2, FSCN1, IGFBP3, HAS2, CCKBR,
AMOT, GATA6, DBH, CGA, TMEM88, LYPD6, IGF2, PLSCR5, ADAMTS19, SHD, TEAD3, KIF26A, FABP5, CHRNA3, NR2F6, LGALS16, P2RY6, ARID3A, KRT16P3, TPM1, NID2, CPZ, DACT1, SPSB4, BMP4,
RHOU, BMPER, CLDN10, KIF26B, SNAI2, FRAS1, TBCA, DNAJC15, COL18A1, TRIML1, GATA4, NT5DC2, GATA5, HPGD, PPIA, COL5A1, RBPMS2, PHOX2B, RPLP0, ADGRL2, IGSF3, CDH11, FIGNL2, SMTNL2, DGCR6,
MAB21L2, LRRN1, KRT18, HTR1E, LAPTM4B, MEST, SERPINH1, MRGPRX1, SESN3, AMOTL1, CLDN6, CCNE1, WNT5B, STRA6, GPR20, GLB1, HMX1, SLC27A6, EPAS1, TBX20, H2AX, NYNRIN, ADAMTS9, SEMA6A, ISYNA1,
ID3, GATA3, ABCG2, PTK7, COL4A5, HOXA1, SOX7, GRHL3, HIC2, LIN28B, NECTIN2, FAM89A, DSC2, AADAT, SKP2, SAMD11, HS3ST3A1, CGNL1, LSM4, WDR77, TIMM13, LRRC32, MYOCD, ANXA3, RPS23,
COL26A1, HEY2, COL3A1, FAM222A, RHOBTB3, SLC25A13, SUCO, MACROH2A2, TYRO3, DSG2, MDFI, EML5, HSD3B1, MYH10, SMARCA4, HAPLN1, ARMCX2, SLC5A6, FERMT2, TENM4, RAD23B, ADAMTS18, MARCHF11, TWIST1, RTP2,
TMEM54, LAMB1, GAL, CYGB, HOXB1, CDH24, DBN1, OVOL1, OBSL1, MAZ, ROR2, NKX2-5, RBMS1, DLX3, MYBL2, SLIT3, OPN3, PABPC4L, NKX3-2, SIPA1L2, PKDCC, LOC102724560, MTUS2, SMO, RET,
ARID3B, SLC2A3, SOX17, DNMT3L, CLCN5, UBE2S, TSPAN18, ACTC1, NKX1-2, WLS, SPIN4, PRSS12, TRIM55, LRATD2, HNRNPAB, GATC, ISL1, SLC16A1, ITGB5, JADE3, DUX4L51, RAD51, TBC1D1, TRIM28, EGFLAM,
ST13, PLS3, LGR4, RAB15, TEAD1, TLN2, PRCC, DAG1, KDR, SNRPD3, LAMA1, RAD9A, MAD2L1, CDH3, LMNB2, ADRA2C, COL6A6, HEPH, DDX1, NAV2, COL4A6, TCF3, TFAP2C, ATP7B, P3H2,
EFNB2, TMEM229A, FREM1, AFAP1L2, MRPL12, SLC25A3, PAICS, MYO1B, NXN, SMAD7, DIO3, MMP15, MRS2, BPIFB5P, NACA4P, MCHR1, AMOTL2, RHOXF1P1, ZFP42, BCAR1, LIFR, DVL3, TENM3, TEAD2, NLRP2,
NME4, KLRG2, POLR2E, CBX2, RCOR2, RPS7, WNT5A, GREB1L, CDX1, SLC10A4, DACT2, VWA1, WASL, HNRNPA1, ACKR3, CYB561, CCDC3, ALPK2, MXRA8, GADD45G, RDX, RBPMS, ROR1, GFRA2, SAE1
